immunodeficiency with hyper IgM type 3
Xenopus laevis, Alliance of Genome Resources disease annotations

A hyper IgM syndrome that has material basis in mutation in the TNFRSF5 gene, resulting in type 3 hyper-IgM immunodeficiency that is characterized by an inability of B cells to undergo isotype switching, an inability to mount an antibody-specific immune response, and a lack of germinal center formation.

Identifier: DOID:0060023
Synonyms: CD40 deficiency; CD40-RELATED CONDITION; HIGM3; HIGM3 syndrome; Hyper IgM Immunodeficiency Syndrome Type 3; hyper IgM syndrome 3
Parent terms: is a autosomal recessive disease; is a hyper IgM syndrome; is a combined T cell and B cell immunodeficiency
Evidence codes: IEA electronic annotation

Associated genes (2):
- cd40.L (CD40 molecule, TNF receptor superfamily member 5 L homeolog): implicated via orthology, IEA based on CD40 (Hsa)
- cd40.S (CD40 molecule, TNF receptor superfamily member 5 S homeolog): implicated via orthology, IEA based on CD40 (Hsa)
